microRNA set: toll-like receptor 5 signaling pathway (GO:0034146)
Species: Mus musculus
Database: miEAA, GO Annotations indirect mature

microRNAs (12):
- mmu-miR-3064-5p
- mmu-miR-465b-5p
- mmu-miR-877-5p
- mmu-miR-433-3p
- mmu-miR-342-3p
- mmu-miR-465c-5p
- mmu-miR-1896
- mmu-miR-129-1-3p
- mmu-miR-3085-3p
- mmu-miR-129-2-3p
- mmu-miR-129-5p
- mmu-miR-465a-5p
